microRNA set: NONHSAG048256
Species: Homo sapiens
Database: miEAA, NPInter mature

microRNAs (8):
- hsa-miR-133b
- hsa-miR-141-3p
- hsa-miR-200a-5p
- hsa-miR-30e-3p
- hsa-miR-3167
- hsa-miR-371a-3p
- hsa-miR-874-3p
- hsa-miR-876-5p
